Gene class: Sexual differentiation
Species: Homo sapiens
Database: Human Protein Atlas

Genes (8):
- CBX2 (chromobox 2)
- DMRT1 (doublesex and mab-3 related transcription factor 1)
- DMRT3 (doublesex and mab-3 related transcription factor 3)
- DMRTC2 (DMRT like family C2)
- PBX1 (PBX homeobox 1)
- SRD5A1 (steroid 5 alpha-reductase 1)
- SRD5A2 (steroid 5 alpha-reductase 2)
- SRY (sex determining region Y)
